GO term: itaconyl-CoA hydratase activity
Species: Homo sapiens
Database: Gene Ontology annotations
Description: Catalysis of the reaction: citramalyl-CoA = itaconyl-CoA + H2O.
Identifier: GO:0050011
Parent terms: is a hydro-lyase activity
Aspect: molecular function
Evidence codes: IEA electronic annotation; TAS traceable author statement

Genes annotated directly (1):
- AUH (AU RNA binding methylglutaconyl-CoA hydratase): enables, TAS (part of toxic metabolite repair) PMID:29056341; IEA
